Transcription factor: ZNF484 (zinc finger protein 484)
Species: Homo sapiens
Database: ChEA3 tissue library, urinary
Content: genes co-expressed with the factor in samples of this tissue

Co-expressed genes (300):
ERCC6L2, ZNF81, ZNF708, MGA, MON2, USP15, SNX13, ZNF254, VPS8, BIRC6, ZNF510, SETX, ZNF680, TAS2R30, PIKFYVE, AQR, RP11-705C15.2, PPP6R3, GPR22, VPS13C, PTAR1, ATR, STXBP5, ZFYVE16, PGGT1B,
BRWD3, TASOR, ARID2, ZNF417, ZMYM2, SMC5, ACAP2, INVS, CHD9, RGPD8, SMG1P3, ATM, VCPIP1, ATAD2B, SCAF11, ZSCAN23, VPS13B, ZNF658, SMCHD1, ZNF460, USP34, FBXL4, ZNF782, DENND4A, RP11-5N19.3,
ALMS1, ZNF107, TAS2R64P, CRYBG3, TRAPPC8, SLF2, PHF3, SPICE1, RAD51B, CEP192, NHLRC2, HELZ, TULP4, MCM9, CTDSPL2, MKLN1, SMG1P1, FSBP, PHF20L1, ATF7IP, ZNF644, RP11-176H8.1, OMG, ZNF407, CLASP2,
ERCC6, BLTP1, TBL1XR1, NPAT, HECTD1, MCPH1, DICER1, ZNF451, SMG1, TAOK1, TAS2R13, THADA, TATDN1P1, R3HCC1L, UHRF2, ICE2, UBR1, UBR2, DMXL2, SHPRH, RALGAPA1, ZNF805, RICTOR, RP11-673D15.7, RIC1,
PUS7L, PCNX1, KLHL28, CHM, KRIT1, ZNF75D, KMT2C, GDAP2, HERC1, ARHGAP5, MLH3, REV3L, ATG2B, MYCBP2, RP11-477E3.2, NF1, FRYL, AKAP11, FAM135A, RP11-177N22.2, DIAPH2, HCFC2, ZDHHC21, ZNF586, QSER1,
AC083875.2, TIGD1, RELCH, RUFY2, DMXL1, ZNF235, HNRNPRP1, MED23, PFN1P2, NUFIP2, RAPGEF6, COG3, PARP8, SMG1P2, RP11-160A9.3, GPATCH2L, POLK, MARCHF7, DOP1A, NOTCH2NLA, TRDMT1, RP11-474L11.5, RP11-351O1.4, MKRN5P, ZNF252P,
ZNF699, LNPEP, AC002543.2, LINS1, PIK3C2A, PCM1, RBM41, ZNF808, WASHC4, RP11-75A9.3, ZNF41, ZFX, ZBED6, MTERF1, ALG13, USP45, DDX6, SP3, GRK3, BPTF, MAP4K5, RP11-420K10.1, LPP, LONP2, PBRM1,
TNKS2, COG5, TOGARAM1, CEP350, MARCHF1, TENT2, EEA1, USP6NL, ZNF100, RC3H2, TAF1, RP11-123N4.4, HEATR5A, EVI5, CENPC, ALG10B, EXOC4, TRIP11, COX5BP3, SPG11, ITCH, RP5-1021I20.4, PIGN, MBD5, DMTF1,
ZNF280D, ASXL2, ZNF790, ZNF564, ZBTB1, TNPO1P1, RP11-453N18.1, ZNF587B, ZNF292, HEATR5B, ATL3, FER, TVP23CP1, RP11-631M21.7, ZFP62, TRAPPC11, RESF1, PLCG2, WDR7, MAP3K4, FBXO38, ATP7A, KDM5A, CEP162, ZNF721,
MIS18BP1, HACE1, RP11-1023L17.1, TET2, TMEM168, DENND4C, VPS13D, INO80D, ZBTB37, RABGAP1L, ZNF543, ZNF91, SCAF8, UBR5, UGGT2, TPP2, AP004289.1, RP11-406H23.5, CCDC102B, ZNF616, APAF1, ZNF772, MIB1, ANGEL2, MFAP3,
PPIP5K2, ARAP2, WDR36, RP11-255H23.2, G2E3, INSYN2A, TAS2R15P, RP11-72B4.2, ZNF780B, RP11-632K20.7, SHOC1, ZNF28, CLOCK, LCORL, FNIP1, RP11-239C9.1, BTAF1, PIK3C3, TAS2R19, GS1-124K5.2, PPP1R11P2, RP11-616M17.1, ZNF776, RP4-620E11.4, N4BP2,
AC096949.1, UBE2W, CTB-20D2.1, RP11-420A21.1, S100PBP, PSMD10P1, TUBGCP5, RP11-74D7.1, ASCC3, SMG1P4, POC1B, PANK3, DCLRE1C, ZNF33A, ZFYVE26, ZNF277, RP4-814D15.1, ZNF12, APPBP2, CCNT2, ZNF573, TNPO1, GS1-165B14.2, PIBF1, CEP120
